Organism: Drosophila melanogaster
Source: Gene Ontology annotations
Aspect: molecular function
Evidence codes: EXP inferred from experiment; IBA biological aspect of ancestor; IDA direct assay; IEA electronic annotation; IKR key residues; IMP mutant phenotype; ISM sequence model; ISS sequence or structural similarity; NAS non-traceable author statement; TAS traceable author statement

Genes annotated directly (40):
- armi (armitage): enables, IMP PMID:31076285
- Bcs1 (Bcs1 chaperone): enables, IEA; ISM PMID:34274978
- bor (belphegor): enables, IEA; ISM PMID:20154147
- brm (brahma): enables, NAS PMID:34313222; IEA
- c12.2 (c12.2): enables, IEA; ISS
- CG42249 (uncharacterized protein): enables, IDA PMID:21996016; IMP (has input ATP(4-); has output ADP(3-)) PMID:40441601
- CG5276 (uncharacterized protein): enables, IDA PMID:21996016
- CG7483 (uncharacterized protein): enables, NAS PMID:22961380; IEA
- Chd1 (Chromodomain-helicase-DNA-binding protein 1): enables, EXP PMID:15643425; IBA; IEA
- Chd3 (Chd3): enables, IDA PMID:18250149; IBA; IEA
- Dcr-2 (Dicer-2): enables, IDA PMID:21419681
- Fancm (Fanconi anemia group M helicase): enables, EXP PMID:27466228; IEA
- glu (gluon): contributes to, ISS | enables, NAS PMID:11864377; IEA
- Grp170 (Grp170 co-chaperone): enables, NAS PMID:11048651; IEA
- Hsc70-3 (Heat shock protein 70 cognate 3): enables, IDA PMID:25395623; IEA; ISS; IBA
- Hsp110 (Heat shock protein 110): enables, NAS PMID:11048651; IEA
- Ino80 (INO80 complex subunit): enables, NAS PMID:20545766; ISS; IBA; IEA
- Iswi (Imitation SWI): enables, IDA PMID:20154359; IDA PMID:9252192; ISM PMID:8521502
- kl-3 (male fertility factor kl3): enables, TAS PMID:11069293; ISS PMID:11069293
- lds (lodestar): enables, IDA PMID:9452510; IEA
- Mi-2 (Mi-2): enables, IDA PMID:18250149; IBA; IEA
- mle (maleless): enables, EXP PMID:26545078; EXP PMID:9184214; IBA; IEA
- mtDNA-helicase (mitochondrial DNA helicase): enables, ISS PMID:34950192
- ncd (non-claret disjunctional): enables, EXP PMID:27452403
- Ns1 (Nucleostemin 1): enables, IDA PMID:19710426
- Nubp2 (NUBP iron-sulfur cluster assembly factor 2): contributes to, ISS
- okr (okra): enables, IDA PMID:15105430; ISS; IEA
- Orc4 (Origin recognition complex subunit 4): enables, TAS PMID:25762138; IEA
- Orc5 (Origin recognition complex subunit 5): enables, TAS PMID:25762138
- rad50 (rad50): enables, IEA; ISS
- RecQ4 (RecQ4 helicase): enables, IDA PMID:19759018
- SMC1 (Structural maintenance of chromosomes 1): enables, NAS PMID:11864377; IEA
- SMC2 (Structural maintenance of chromosomes 2): contributes to, ISS | enables, NAS PMID:11864377; IEA
- SMC3 (Structural maintenance of chromosomes 3): contributes to, ISS | enables, NAS PMID:11864377; IEA
- SMC5 (Structural maintenance of chromosomes 5): enables, NAS PMID:11864377; ISS
- SMC6 (Structural maintenance of chromosomes 6): enables, NAS PMID:11864377
- Top2 (Topoisomerase 2): enables, IDA PMID:9252192
- Torsin (torsin): enables, IEA; ISS; ISM PMID:23583177
- vas (vasa): enables, EXP PMID:8026330; IEA
- XNP (XNP): enables, IDA PMID:20154359; IEA

Genes annotated directly: enables, ISS (18):
- Act79B (Actin 79B)
- CG10445 (uncharacterized protein)
- mus301 (mutagen-sensitive 301)
- Coq8 (Coenzyme Q8)
- Msh6 (Msh6)
- Act88F (Actin 88F)
- Act57B (Actin 57B)
- Hsp60C (Heat shock protein 60C)
- spel1 (spellchecker1)
- Act87E (Actin 87E)
- Act42A (Actin 42A)
- Dhx15 (DEAH-box helicase 15)
- Hsp60A (Heat shock protein 60A)
- Hsp60B (Heat shock protein 60B)
- spn-A (spindle A)
- Hsp60D (Heat shock protein 60D)
- Nubp1 (NUBP iron-sulfur cluster assembly factor 1)
- Act5C (Actin 5C)

Genes annotated directly: enables, IEA (137):
- Abca3 (ATP binding cassette subfamily A member 3)
- ABCB7 (ATP binding cassette subfamily B member 7)
- Abcd1 (ATP binding cassette subfamily D member 1)
- Abcd3 (ATP binding cassette subfamily D member 3)
- abs (abstrakt)
- Afg3l2 (AFG3 like matrix AAA peptidase subunit 2)
- ais (aramis)
- Ak6 (Adenylate kinase 6)
- anne (anne boleyn)
- Atet (ABC transporter expressed in trachea)
- ATP7 (ATP7)
- ATP8A (ATPase 8A)
- ATP8B (ATPase 8B)
- Atpalpha (Na pump alpha subunit)
- bel (belle)
- BoYb (Brother of Yb)
- bw (brown)
- CCT1 (Chaperonin containing TCP1 subunit 1)
- CCT2 (Chaperonin containing TCP1 subunit 2)
- CCT3 (Chaperonin containing TCP1 subunit 3)
- CCT4 (Chaperonin containing TCP1 subunit 4)
- CCT5 (Chaperonin containing TCP1 subunit 5)
- CCT6 (Chaperonin containing TCP1 subunit 6)
- CCT7 (Chaperonin containing TCP1 subunit 7)
- CCT8 (Chaperonin containing TCP1 subunit 8)
- Cdc6 (Cell division cycle 6)
- Cftr (CF transmembrane conductance regulator)
- CG10077 (uncharacterized protein)
- CG10226 (uncharacterized protein)
- CG10505 (uncharacterized protein)
- CG11069 (uncharacterized protein)
- CG11147 (uncharacterized protein)
- CG11898 (uncharacterized protein)
- CG14183 (uncharacterized protein)
- CG14443 (uncharacterized protein)
- CG1494 (uncharacterized protein)
- CG16789 (uncharacterized protein)
- CG1703 (uncharacterized protein)
- CG17646 (uncharacterized protein)
- CG1801 (uncharacterized protein)
- CG1824 (uncharacterized protein)
- CG31121 (uncharacterized protein)
- CG31213 (uncharacterized protein)
- CG3156 (uncharacterized protein)
- CG3164 (uncharacterized protein)
- CG31689 (uncharacterized protein)
- CG31729 (uncharacterized protein)
- CG31792 (uncharacterized protein)
- CG31793 (uncharacterized protein)
- CG32091 (uncharacterized protein)
- CG33298 (uncharacterized protein)
- CG4049 (uncharacterized protein)
- CG42816 (uncharacterized protein)
- CG4301 (uncharacterized protein)
- CG43672 (uncharacterized protein)
- CG4701 (uncharacterized protein)
- CG4822 (uncharacterized protein)
- CG5853 (uncharacterized protein)
- CG6052 (uncharacterized protein)
- CG6230 (uncharacterized protein)
- CG7627 (uncharacterized protein)
- CG7806 (uncharacterized protein)
- CG8142 (uncharacterized protein)
- CG8611 (uncharacterized protein)
- CG8908 (uncharacterized protein)
- CG9270 (uncharacterized protein)
- CG9281 (uncharacterized protein)
- CG9330 (uncharacterized protein)
- CG9630 (uncharacterized protein)
- CG9663 (uncharacterized protein)
- CG9664 (uncharacterized protein)
- CG9981 (uncharacterized protein)
- cutlet (cutlet)
- Dbp45A (DEAD box protein 45A)
- Dbp73D (Dead box protein 73D)
- Dna2 (DNA replication helicase/nuclease 2)
- dpa (disc proliferation abnormal)
- E23 (Early gene at 23)
- Eato (Engulfment ABC Transporter in the ovary)
- eIF4A (eukaryotic translation initiation factor 4A)
- Gnf1 (Germ line transcription factor 1)
- Hel25E (Helicase at 25E)
- Hel89B (Helicase 89B)
- Hmt-1 (Heavy metal tolerance factor 1)
- Irbp (Inverted repeat-binding protein)
- JYalpha (JYalpha)
- kz (kurz)
- l(2)03659 (lethal (2) 03659)
- ldd (lipid droplet defective)
- Lon (Lon protease)
- Mdr49 (Multi drug resistance 49)
- Mdr50 (Multi drug resistance 50)
- Mdr65 (Multi drug resistance 65)
- me31B (maternal expression at 31B)
- Mlh1 (Mlh1)
- MRP (Multidrug-Resistance like Protein 1)
- Mrp4 (Multidrug resistance protein 4)
- Mrp5 (Multidrug resistance protein 5)
- nmd (no mitochondrial derivative)
- obe (obelus)
- Orc1 (Origin recognition complex subunit 1)
- osy (oskyddad)
- pch2 (pachytene checkpoint 2)
- pit (pitchoune)
- pix (pixie)
- PMCA (plasma membrane calcium ATPase)
- Pms2 (Pms2)
- Prp16 (pre-mRNA processing factor 16)
- rdog (red dog mine)
- RecQ5 (RecQ5 helicase)
- RfC3 (Replication factor C subunit 3)
- RfC4 (Replication factor C subunit 4)
- Rpt1 (Regulatory particle triple-A ATPase 1)
- Rpt2 (Regulatory particle triple-A ATPase 2)
- Rpt3 (Regulatory particle triple-A ATPase 3)
- Rpt3R (Regulatory particle triple-A ATPase 3-related)
- Rpt4 (Regulatory particle triple-A ATPase 4)
- Rpt4R (Regulatory particle triple-A ATPase 4-related)
- Rpt5 (Regulatory particle triple-A ATPase 5)
- Rpt6 (Regulatory particle triple-A ATPase 6)
- Rpt6R (Regulatory particle triple-A ATPase 6-related)
- Rtel1 (Regulator of telomere elongation helicase 1)
- SERCA (Sarco/endoplasmic reticulum Ca(2+)-ATPase)
- sick (sickie)
- snu (snustorr)
- SoYb (Sister of Yb)
- Spg7 (Paraplegin)
- spn-E (spindle E)
- SPoCk (Secretory Pathway Calcium atpase)
- st (scarlet)
- Sur (Sulfonylurea receptor)
- Vha68-1 (Vacuolar H[+] ATPase 68kD subunit 1)
- Vha68-2 (Vacuolar H[+] ATPase 68 kDa subunit 2)
- Vha68-3 (Vacuolar H[+] ATPase 68kD subunit 3)
- w (white)
- Xpd (Xeroderma pigmentosum D)
- YME1L (YME1 like ATPase)

Genes annotated directly: enables, IEA; ISS; IBA (6):
- CG31495 (uncharacterized protein)
- comt (comatose)
- Hsc70-1 (Heat shock protein 70 cognate 1)
- Hsp83 (Heat shock protein 83)
- Nsf2 (N-ethylmaleimide-sensitive factor 2)
- Vps4 (Vacuolar protein sorting 4)

Genes annotated directly: enables, IBA (22):
- CG11882 (uncharacterized protein)
- cos (costa)
- dom (domino)
- Khc (Kinesin heavy chain)
- Khc-73 (Kinesin heavy chain 73)
- Kif19A (Kinesin family member 19A)
- Kif3C (Kinesin family member 3C)
- kis (kismet)
- Klp10A (Kinesin-like protein at 10A)
- Klp31E (Kinesin-like protein at 31E)
- Klp54D (Kinesin-like protein at 54D)
- Klp59C (Kinesin-like protein at 59C)
- Klp59D (Kinesin-like protein at 59D)
- Klp64D (Kinesin-like protein at 64D)
- Klp67A (Kinesin-like protein at 67A)
- Klp68D (Kinesin-like protein at 68D)
- Klp98A (Kinesin-like protein at 98A)
- neb (nebbish)
- nod (no distributive disjunction)
- pav (pavarotti)
- sub (subito)
- unc-104 (uncoordinated-104)

Genes annotated directly: enables, ISS; IEA (19):
- Blm (Bloom syndrome helicase)
- Brr2 (Brr2 U5 snRNP complex subunit)
- Dbp80 (Dead box protein 80)
- Ddx1 (Dead-box-1)
- Etl1 (Etl1)
- hay (haywire)
- Ku80 (Ku80)
- Mcm2 (Minichromosome maintenance 2)
- Mcm3 (Minichromosome maintenance 3)
- Mcm5 (Minichromosome maintenance 5)
- Mcm6 (Minichromosome maintenance 6)
- Mcm7 (Minichromosome maintenance 7)
- pea (peanuts)
- pont (pontin)
- rec (recombination-defective)
- rept (reptin)
- Rm62 (Rm62)
- Suv3 (Suv3 helicase)
- Upf1 (Upf1 RNA helicase)

Genes annotated directly: enables, IEA; IBA (29):
- Hsp70Aa (Heat shock protein 70 Aa)
- Hsc70-4 (Heat shock protein 70 cognate 4)
- Trap1 (Trap1)
- ClpX (Caseinolytic protease chaperone subunit)
- spas (spastin)
- Hsp70Bb (Heat shock protein 70 Bb)
- CG8520 (uncharacterized protein)
- smid (smallminded)
- Gp93 (Glycoprotein 93)
- CG10793 (uncharacterized protein)
- Hsp70Bbb (Heat shock protein 70 Bbb)
- Pex6 (Peroxin 6)
- CG5776 (uncharacterized protein)
- Hsc70-2 (Heat shock protein 70 cognate 2)
- Hsc70-5 (Heat shock protein 70 cognate 5)
- Fign (Fidgetin)
- Pex1 (Peroxin 1)
- CG13185 (uncharacterized protein)
- Hsp70Bc (Heat shock protein 70 Bc)
- CG1354 (uncharacterized protein)
- kat-60L1 (katanin p60-like 1)
- CG1598 (uncharacterized protein)
- Hsp70Ab (Heat shock protein 70 Ab)
- CG7182 (uncharacterized protein)
- Hsp68 (Heat shock protein 68)
- Hsp70Ba (Heat shock protein 70 Ba)
- TER94 (Transitional endoplasmic reticulum 94)
- CG12010 (uncharacterized protein)
- Kat60 (Katanin 60)

Shown not to apply (4):
- Mhcl (Myosin heavy chain-like): enables, IDA PMID:21498886
- CG32318 (uncharacterized protein): enables, IKR PMID:21771717
- dachs (dachs): enables, IDA PMID:24393048
- CG14535 (uncharacterized protein): enables, ISS

Complexes and other annotated entities (7):
- CMG helicase complex: enables, IDA PMID:31484077
- Condensin I complex: enables, NAS PMID:34669718
- Condensin II complex: enables, NAS PMID:34669718
- MRN double-strand break repair complex: enables, NAS PMID:33556205
- Nuclear origin recognition complex: enables, IDA PMID:25762138
- Peroxisomal receptor export module complex: enables, NAS PMID:22758915
- VPS4-VTA1 compex: enables, NAS PMID:25486452

GO term: ATP hydrolysis activity
Catalysis of the reaction: ATP + H2O = ADP + H+ phosphate. ATP hydrolysis is used in some reactions as an energy source, for example to catalyze a reaction or drive transport against a concentration gradient.
Identifier: GO:0016887
Synonyms: adenosine 5'-triphosphatase activity; adenosine triphosphatase activity; adenosinetriphosphatase activity; ATP hydrolase activity; ATP phosphohydrolase activity
Parent terms: is a ribonucleoside triphosphate phosphatase activity; part of ATP-dependent activity
